Organism: Mus musculus
Source: Enrichr library MGI Mammalian Phenotype Level 4 2024
Set type: genes associated with a phenotype
Resource: http://www.informatics.jax.org/

Genes (9):
- Hadha (hydroxyacyl-CoA dehydrogenase trifunctional multienzyme complex subunit alpha)
- Lmna (lamin A)
- Slc22a5 (solute carrier family 22 (organic cation transporter), member 5)
- Acad8 (acyl-Coenzyme A dehydrogenase family, member 8)
- Adck2 (aarF domain containing kinase 2)
- Slc25a32 (solute carrier family 25, member 32)
- Tmlhe (trimethyllysine hydroxylase, epsilon)
- Acads (acyl-Coenzyme A dehydrogenase, short chain)
- Cltrn (collectrin, amino acid transport regulator)

Gene set: Decreased Circulating Carnitine Level MP:0003978
